chylomicron remodeling
Mus musculus, Gene Ontology annotations

The acquisition, loss or modification of a protein or lipid within a chylomicron, including the hydrolysis of triglyceride by lipoprotein lipase and the subsequent loss of free fatty acid.

Identifier: GO:0034371
Synonyms: chylomicron remodelling
Parent terms: is a triglyceride-rich lipoprotein particle remodeling
Aspect: biological process
Evidence codes: IEA electronic annotation; ISO sequence orthology; ISS sequence or structural similarity

Genes annotated directly (5):
- Apoa4 (apolipoprotein A-IV): involved in, IEA; ISO
- Apoc2 (apolipoprotein C2): involved in, IEA; ISO
- Apoh (apolipoprotein H): involved in, IEA; ISO
- Lipc (lipase C, hepatic type): involved in, ISO
- Lpl (lipoprotein lipase): involved in, ISS; IEA; ISO
